Disease: Adams-Oliver syndrome
Species: Mus musculus
Database: Rat Genome Database disease ontology annotations
Description: A syndrome characterized by defects of the scalp (aplasia cutis congenita), abnormalities of the fingers, toes, arms and legs.
Identifier: DOID:0060227
Synonyms: absence defect of limbs, scalp, and skull; AOS; aplasia cutis congenita, congenital heart defect, and frontonasal cysts; aplasia cutis congenita with terminal transverse limb defects; aplasia cutis of the scalp; congenital defect of skull and scalp
Parent terms: is a ectodermal dysplasia; is a syndrome; is a scalp dermatosis; is a Congenital Limb Deformities
Child terms with annotated genes: Adams-Oliver syndrome 3 (1); Adams-Oliver syndrome 1 (1); Adams-Oliver syndrome 2 (2); Adams-Oliver syndrome 4 (1); Adams-Oliver syndrome 5 (1); Adams-Oliver syndrome 6 (1)
Evidence codes: IAGP association of genotype and phenotype; IMP mutant phenotype; ISO sequence orthology

Genes annotated directly (6):
- Dock6 (dedicator of cytokinesis 6): ISO from CTD; ISO from ClinVar PMID:21820096; ISO PMID:25824905
- Notch1 (notch 1): ISO from CTD; ISO from ClinVar PMID:25741868
- Eogt (EGF domain specific O-linked N-acetylglucosamine transferase): ISO from CTD; ISO from ClinVar PMID:25741868
- Arhgap31 (Rho GTPase activating protein 31): ISO from CTD; ISO from ClinVar PMID:25741868
- Dll4 (delta like canonical Notch ligand 4): IAGP from MouseDO; IMP PMID:33899511; ISO from CTD; 1 more
- Rbpj (recombination signal binding protein for immunoglobulin kappa J region): ISO from CTD
